GO term: nuclear pore outer ring
Species: Gallus gallus
Database: Gene Ontology annotations
Description: A subcomplex of the nuclear pore complex (NPC) that forms the outer rings of the core scaffold, a lattice-like structure that gives the NPC its shape and strength. In S. cerevisiae, the two outer rings each contain multiple copies of the following proteins: Nup133p, Nup120p, Nup145Cp, Nup85p, Nup84p, Seh1p, and Sec13p. In vertebrates, the two outer rings each contain multiple copies of the following proteins: Nup133, Nup160, Nup96, Nup75, Nup107, Seh1, Sec13, Nup43, Nup37, and ALADIN. Components are arranged in 8-fold symmetrical 'spokes' around the central transport channel. A single 'spoke', can be isolated and is sometimes referred to as the Nup84 complex (S. cerevisiae) or the Nup107-160 complex (vertebrates).
Identifier: GO:0031080
Synonyms: Nup107-120 complex; Nup107-160 complex; Nup84 complex
Parent terms: is a nuclear protein-containing complex; part of nuclear pore
Aspect: cellular component
Evidence codes: IBA biological aspect of ancestor; IEA electronic annotation

Genes annotated directly (3):
- NUP98 (nucleoporin 98): part of, IEA
- AHCTF1 (AT-hook containing transcription factor 1): colocalizes with, IEA
- NUP37 (nucleoporin 37): part of, IEA

Genes annotated directly: part of, IBA; IEA (5):
NUP107, NUP133, NUP43, NUP85, SEH1L
